Compounds and their targets, DrugCentral
Organism: Homo sapiens

botulinum toxin type A: SNAP25 (blocker; mechanism of action; cytosolic other)
romosozumab: SOST (binding agent; mechanism of action; pKd 11.7; glycoprotein)
tirbanibulin: SRC (inhibitor; pIC50 4.34; kinase); LYN (pIC50 7; kinase)
trabectedin: SRC (pIC50 6.68; kinase)
azelaic acid: SRD5A2 (enzyme)
lutetium (177Lu) oxodotreotide: SSTR2 (agonist; mechanism of action; gpcr)
gallium (68Ga) edotreotide: SSTR2 (antagonist; mechanism of action; pKi 8.6; gpcr)
copper dotatate Cu-64: SSTR2 (binding agent; mechanism of action; pKd 7.69; gpcr)
nifuroxazide: STAT3 (pEC50 5.52; transcription factor)
estrone sulphate: STS (pKi 4.22; enzyme); ESR1 (agonist; mechanism of action; nuclear hormone receptor); ESR2 (agonist; mechanism of action; nuclear hormone receptor)
brivaracetam: SV2A (modulator; mechanism of action; pKi 7.1; transporter)
pyrvinium: SYNJ2 (pIC50 5.9; enzyme); SYNJ1 (pIC50 6; enzyme); SHMT2 (pIC50 5.59; enzyme)
levmetamfetamine: TAAR1 (agonist; mechanism of action; pEC50 5.48; gpcr)
eledoisin: TACR1 (agonist; pIC50 8.6; gpcr); TACR3 (pEC50 9.66; gpcr)
fosaprepitant: TACR1 (antagonist; mechanism of action; pIC50 8.92; gpcr)
netupitant: TACR1 (antagonist; mechanism of action; pKi 9.022; gpcr)
fosnetupitant: TACR1 (antagonist; mechanism of action; pKi 9.022; gpcr)
rolapitant: TACR1 (antagonist; mechanism of action; pKi 9.18; gpcr)
domitroban: TBXA2R (antagonist; pKi 9.6; gpcr)
seratrodast: TBXA2R (pIC50 8.13; gpcr)
ozagrel: TBXAS1 (pIC50 7.96; enzyme)
ampicillin: TEK (pKd 4.09; kinase); TRPM4 (pIC50 4.72; ion channel)
ethacridine: TERT (pIC50 5.09; enzyme)
metirosine: TH (inhibitor; mechanism of action; enzyme)
dextrothyroxine: THRA (agonist; mechanism of action; nuclear hormone receptor); THRB (agonist; mechanism of action; nuclear hormone receptor)
thyropropic acid: THRA (pIC50 10.39; nuclear hormone receptor); THRB (pIC50 10.72; nuclear hormone receptor); PCNA (pIC50 4.77; nuclear other)
broxuridine: TK1 (pKi 5.3; kinase)
idoxuridine: TK1 (pKi 7.05; kinase)
brivudine: TK1 (pKi 7; kinase)
sorivudine: TK2 (pKi 4.98; kinase)
eritoran: TLR4 (pIC50 8.82; membrane receptor)
alexidine: TLR9 (pIC50 5.21; membrane receptor); PTPMT1 (inhibitor; pIC50 7.97; enzyme)
adalimumab: TNF (antibody binding; mechanism of action; cytokine)
golimumab: TNF (antibody binding; mechanism of action; cytokine)
infliximab: TNF (antibody binding; mechanism of action; cytokine)
certolizumab pegol: TNF (antibody binding; mechanism of action; pKd 10.046; cytokine)
etanercept: TNF (inhibitor; mechanism of action; cytokine)
lenalidomide: TNF (pIC50 7.886; cytokine); CRBN (modulator; mechanism of action; pEC50 6.527; cytosolic other)
plecanatide: TNF (pKd 8.42; cytokine); TNFRSF1A (pIC50 4.66; unclassified); GUCY2C (agonist; mechanism of action; pEC50 6.721; enzyme)
denosumab: TNFSF11 (antibody binding; mechanism of action; cytokine)
